psq (pipsqueak) (part 2 of 2)
Drosophila melanogaster, GTRD 18.06

Method: at least one ChIP-seq meta-cluster of the factor in the promoter, -1000 to +100 bp from the transcription start site

Bound genes, continued:
CG12321, CG7394, Ubr3, CG17266, Bcat, Pvr, CG5715, nub, Lpin, CREG, NTPase, CG5174, CG7564, CG12877, tRNA:Arg-TCG-2-3, Tm1, Argk1, cav, lncRNA:CR42719, SkpA, elfless, Vps29, Noc2, asRNA:CR45132, EloB,
CG7872, TTLL4A, Tsp96F, CG17754, lncRNA:CR45229, CIAPIN1, CG9992, FBgn0035416, MEP-1, RpS14a, CG32767, Axs, Cdep, rdx, papi, FBgn0261381, Shc, Bsg, BEAF-32, alphaTub84B, Reck, CG4098, yps, CG9331, CG5199,
Coop, Psf3, lncRNA:CR46336, CG4119, Oseg2, CG4440, mRpL34, opa, Atg18a, Oscillin, CG3792, Rrp40, Ufd4, CG1607, CG31076, CG13506, lncRNA:CR43144, E2f1, blw, His2Av, CG43366, Phk-3, CG3862, Tmem131, CG32066,
tRNA:Arg-ACG-1-4, Usp47, Miga, lncRNA:CR45962, wgn, Blimp-1, CG8419, IleRS, asRNA:CR46005, Neb-cGP, Son, Cdk4, CG42306, CG3163, r2d2, CG13252, Drat, nyo, Mocs1, CG4286, Lon, mys, Msp300, Sry-delta, RpL17,
RpS6, Mekk1, emb, CG17778, CG11523, CG46321, nclb, shot, Fili, snoRNA:291, tamo, CG6163, Fur2, mthl9, CR45716, CycE, Ctl2, Prp16, CG10435, abd-A, Lmpt, PyK, ebd2, sphe, Psa,
subdued, Nop60B, Trp1, CG34310, SMC1, tRNA:Phe-GAA-1-4, Srp9, CG7139, chas, dgo, Prosbeta5, PIG-Q, Ack, HPS4, CG12091, alpha-Man-Ib, Girdin, CG42542, Ugt36D1, Eno, lncRNA:CR45165, Gclm, CG34348, Ant2, snoRNA:Me28S-C3227a,
CG2126, Epac, CG8188, lncRNA:CR44605, lncRNA:CR44763, mir-308, tbrd-3, Gnpat, Cda4, pns, RpS15Aa, PCB, Eip63F-1, Gfat2, eIF3l, gsb-n, sas, pdgy, twz, CG5326, nej, gammaTub23C, CG3226, GILT2, Jhbp4,
Ucp4A, caps, CstF64, CG34193, CG12896, chic, G9a, CG42663, yip2, Nup160, asRNA:CR43957, Ubi-p63E, CG2004, Uba5, CG34251, CG12112, tai, Mondo, mir-966, Itpr, Prosap, CG12880, CG4607, UQCR-14, CG31381,
Galphao, nudE, Dyb, ckn, Top1, DnaJ-H, CG2887, Idgf4, Mtap, RpL18A, mld, CG13390, Irbp, DIP2, Rev1, mir-2496, SP1173, CG32022, CG33947, Lpt, crc, Fibp, Fer2LCH, Kpc1, RpS10b,
Hr4, daw, Lst8, Nbr, asRNA:CR45481, CG4101, CG32533, mirr, CG31141, VepD, Vha100-2, CtsB, fabp, CG4467, CG10939, Ama, px, Tcs5, SdhC, lncRNA:CR46196, net, FBgn0086047, CG12895, CG10570, lncRNA:CR45433,
phr6-4, CG13551, CG3847, ex, mol, RpS23, CG9004, Afti, chinmo, Rpn8, Hrd3, Lrt, Wdr62, Ids, CG8745, HIP-R, frm, Dyrk2, LManII, CG12236, Ca-Ma2d, snoRNA:229, Cka, slv, eIF2Bbeta,
Ehbp1, lncRNA:CR45311, CG3036, CG7120, sina, spz3, lncRNA:CR45641, CG5828, lncRNA:CR43126, bab2, Rox8, Hrb87F, Klp98A, Tehao, CG7408, br, Tet, CG32687, Arc1, lncRNA:CR45565, Tie, Pngl, baz, snoRNA:Psi28S-1180, CG13743,
Gnpnat, Ncc69, tRNA:Val-AAC-2-2, jing, Sfmbt, CG5087, Doc3, cv, aop, CG42324, PIG-F, alphaSnap, RpL30, Dys, Sema5c, CG10738, snoRNA:M, tweek, LManI, CG7639, CG9727, CG4267, eIF3f1, lncRNA:CR45478, CG14207,
lncRNA:CR44985, app, alpha-Man-Ia, for, CG42240, Ugt302C1, goe, CG11927, Con, Mppe, plum, mRpL23, MME1, asRNA:CR43629, heph, lncRNA:CR44721, wac, CG3902, Msr-110, Lrch, snoRNA:Me28S-U1848, Art3, Gk2, RabGGTa, CG9062,
CG6345, NFAT, tmod, CG42353, kis, ND-ASHI, Cpr72Eb, Map205, HEATR2, CG5776, CG3594, Aprt, Ide, snoRNA:Psi28S-1153, lncRNA:CR44562, CG10904, CG33523, amrt, lncRNA:CR45352, DAAM, CG42260, Tmhs, Nipsnap, CG10621, RpL23A,
dx, Sply, CG6184, BCL7-like, Gmd, Lipt1, CG45087, CG11353, toy, PIG-G, Pkn, vig2, moody, asRNA:CR46067, CG8950, Naa15-16, sbb, adp, Arf6, Rpn13, CG7668, ArgRS-m, CG32182, Cp190, CG4496,
RhoGAP18B, Hexo2, mEFTs, CG8173, Sqor, CG7115, FBgn0037645, RpL7A, EMC7, Cdk12, mor, CG9896, Sema1a, Sugb, CG3085, lncRNA:CR44908, CG14778, Ripalpha, Glos, Sk2, AsnS, Dgk, mir-275, mgr, CHMP2B,
danr, SLIRP2, angel, Polr3E, CG34288, pum, hry, snRNA:U6:96Ac, CG17652, CG5758, ClC-a, CG42613, FBgn0027341, Eogt, Frl, Dad1, Spc25, Sodh2, t-cup, CG32161, Sarm, CG9641, CG13654, Ype, CG12402,
mei-S332, CG4239, lncRNA:CR42651, tRNA:Pro-CGG-2-3, milt, Pits, edl, aralar1, Tsp66E, Mct1, asRNA:CR45714, SdhBL, Ube4B, Trxr1, Spn88Ea, IntS6, Itgbn, lncRNA:CR44885, Ptp10D, Oli, crol, Fatp2, snoRNA:U49:66Db, Ptp61F, CG44004,
sc, CG14414, lncRNA:Irar, CG18418, MESR4, omd, Mst85C, Lim3, cwo, Wnt5, squ, CycB3, koi, Amph, Kdm4B, nmo, norpA, dsf, FBgn0003328, asRNA:CR46104, lncRNA:CR44762, Doa, HP5, ara, CG15172,
CenB1A, CG5611, CG15822, trbl, tRNA:Gly-GCC-1-6, ScsbetaA, nod, saturn, mmy, CG9406, CG4572, Dd, lncRNA:CR45805, FBgn0262511, NetA, lncRNA:CR45640, lncRNA:CR34046, Ssl1, snoRNA:Psi28S-2626, Ugt317A1, Mkk4, yki, CG14220, Clic, Mtl,
zfh1, Trc8, FBgn0264816, side-V, Ude, Psc, tRNA:Trp-CCA-2-2, snoRNA:hts-a, CG16972, asRNA:CR43466, zormin, Kr-h1, vri, Apoltp, CG6664, oc, Zasp52, MED15, Pop1, RanBP3, Or88a, snoRNA:Or-CD11b, asRNA:CR43820, CG2938, MFS15,
CG43394, tRNA:Pro-AGG-1-3, caly, RpL37A, rush, stau, RpL8, RpL13A, U2af50, trv, stck, chk, CG13380, FBgn0259700, modSP, RpS19b, lncRNA:CR31044, CG5835, Lamtor3, CG11779, MESR6, CG3625, CG8170, Lnpk, lncRNA:CR45234,
B52, NSD, CG4174, Ack-like, Dek, Chrac-16, lbe, MTF-1, lncRNA:CR43431, NimC3, FBgn0051713, lncRNA:CR42862, wun, CG42524, snoRNA:gcl-a, arr, Tsp42Ed, RpL7, chif, CG15120, CG10936, lncRNA:CR44103, CG3609, lncRNA:CR45700, CG7148,
daed, CG12268, shi, dos, egl, lncRNA:CR44999, CAH3, Tsp42Er, CG15390, CrebA, Hsp22, Bin1, CG2921, Dr, FBgn0086082, CG10147, CG14762, tRNA:Tyr-GTA-1-8, GV1, tRNA:Lys-CTT-1-12, FBgn0033356, Rab5, exex, scyl, snoRNA:Psi18S-1295,
mth, lncRNA:CR45993, ec, Lcp9, svr, lncRNA:CR46090, CG6051, verm, mab-21, bdg, Hacd2, Idi, CG1074, CG3638, sli, lncRNA:CR42794, CG32264, CG6428, magu, grass, PGRP-LE, Dfd, CIA30, CG30323, mir-4975,
CG6650, RpLP0, Pcyt1, RhoBTB, CG7029, Spt-I, CG6398, Tango14, mei-P26, Scsalpha2, lncRNA:CR45595, CG3726, knk, fkh, sau, swa, RpL12, CG3281, X11L, Gip, cer, CG10864, vg, bbx, coro,
CG30089, Cht6, Cyp6u1, bbg, Sec16, endos, CG9095, NHP2, CG3376, Obp99b, shep, lncRNA:CR45564, FBgn0265193, CG45064, CG5112, CG13064, exp, ana3, CG8004, lncRNA:CR44723, gudu, Kal1, wg, CG18766, H15,
Dhc64C, Ufsp1, CG5973, dpa, CG44569, Mov10, mbc, CG10962, CG7006, asRNA:CR45828, Mgstl, Abl, Tsp42Eq, UbcE2H, CG9135, dlp, sog, Caper, cnir, Rab32, ms(3)K81, ppk29, Bruce, tRNA:Tyr-GTA-1-5, FBgn0021818,
CG12708, CG46309, ND-75, CG10527, Gyf, lncRNA:acal, RpS29, CG31121, p24-1, Nup37, CG33332, Flacc, crb, Tmem214, CG42395, mir-3645, CG32263, Mical, Diap1, Ctf4, CG10589, CG7943, CG32100, lncRNA:CR44784, fs(1)h,
Cbs, Vha36-1, snoRNA:Psi18S-1275, Gapvd1, Mks1, Toll-7, Bro, vvl, elg1, imd, p130CAS, lncRNA:CR34052, lncRNA:CR45643, Dg, CG7745, lncRNA:CR43930, KrT95D, lncRNA:CR44146, rn, CG6231, CG31997, CG9849, Klp67A, heca, lncRNA:CR45325,
CDase, Kdm3, CG4558, CG11180, sta, CG31087, unc-4, Arglu1, CG7326, snoRNA:Psi18S-1347a, Sin3A, CG31041, CG32447, Rab18, Tom, trem, capu, CG17075, Acp32CD, Gmppb, asRNA:CR45518, MFS10, dnr1, Rbp6, lncRNA:CR45650,
fbp, lncRNA:CR45265, cnc, Fbw5, CG8814, CG13699, Rrp1, CG11170, CG42748, Hipk, SppL, RpL4, Mpp6, AOX4, CG7896, HUWE1, UGP, CG4049, CG7884, deltaCOP, CG30159, Mp, snoRNA:Psi28S-1232, Mapmodulin, mim,
lncRNA:CR44543, AnxB9, CG31710, trh, Cyp310a1, TfIIA-S, CG8788, CG12081, CG1628, Galphaq, CG6299, Rb97D, Sans, CG12075, fws, tup, asRNA:CR44989, Pisd, beta4GalNAcTB, kuz, asRNA:CR45281, pst, foxo, Cpr12A, cu,
CG8399, Obp83cd, CG4360, lncRNA:CR44444, bru2, CG17982, Dhps, CG7739, CG31523, sut1, PPP4R2r, lncRNA:CR45465, luna, HnRNP-K, asRNA:CR45928, mir-276a, CG11892, Trmt6, CG31808, RpL29, Ufd1, CG9628, IFT52, RanGAP, lncRNA:CR43724,
Pi3K21B, CG42342, dre4, CG16721, lncRNA:CR45355, g, mam, CLIP-190, CG46314, SLIRP1, vsg, RpS9, mRpS10, CG14561, lncRNA:CR46258, Mo25, CG1602, Cln7, Tom7, Hr3, tRNA:Asp-GTC-1-4, dpy, Shrm, Rcd2, CG33465,
Strn-Mlck, Cap-H2, tRNA:Tyr-GTA-1-7, Bulli, Syx16, CG11309, Dic1, CG30289, CCKLR-17D3, Hat1, lncRNA:CR45251, Ino80, Lkb1, Pax, tral, Patronin, pre-mod(mdg4)-AA, Nox, Rpn9, EMC6, CG42307, FBgn0028974, Regnase-1, CG6330, siz,
COX5B, stx, Mtch, lncRNA:CR45936, CG34417, CG34126, Ubqn, CG7130, armi, Dp, CG9003, ASPP, mxt, lncRNA:CR44758, sr, CG13631, CG5757, Sema2a, Edc3, CG8620, FBgn0263039, RpL28, ZnT77C, CG43121, mgl,
CG9747, Cyp9c1, Nasp, CG9609, CG13016, CG32573, CG7720, PlexA, lola, LanB1, Acbp1, CG15628, zf30C, Cdc7, PolD1, hdly, Raf, lncRNA:CR44904, rdo, tRNA:Tyr-GTA-1-3, Irk1, Nup205, ena, Sf3b6, APP-BP1,
mir-1000, Egfr, pod1, sns, CG11145, mRpS26, Optix, tRNA:Leu-CAA-2-2, lncRNA:CR45659, mRpL53, U4-U6-60K, CG6726, ssh, prage, tsh, Dsp1, CG8209, mRpS22, Hpf1, pnut, TAF1B, CG2003, Shmt, rdgC, myd,
lncRNA:CR43945, Hsc70-3, RPA1, GstE13, Bacc, Mmp2, CG13085, sqz, CG11883, Lim1, CG11267, asRNA:CR44390, ReepB, Spn88Eb, CG13531, Brf, nuf, fs(1)N, mnd, CG17896, FBgn0266526, dnc, mid, Cnot4, Uhg1,
Pex11ab, Doc1, jvl, REG, CG15082, CalpA, NimC2, Sec63, Tollo, Srrm1, lncRNA:CR44178, CG13996, CG8202, fog, dgt3, CG3356, CG7213, Spn55B, how, CG31516, Slu7, reb, Fbxl4, CG44001, CG14286,
Spn42Da, Ugalt, CG13698, CG5254, CG6178, CG4678, PAN3, dachs, Mrtf, lili, ubl, wit, lncRNA:CR45037, dsd, ICA69, Hakai, Atg6, CG8034, lncRNA:CR44222, lncRNA:CR45808, eyg, CG17233, Naxd, hpo, Nplp1,
lncRNA:CR45310, Kap-alpha3, CG15601, COX7C, sea, CG13921, snoRNA:CG43051-a, CG7149, Svil, CG18278, p115, BRWD3, lncRNA:CR44299, slim, trol, CG7368, Fatp3, Gmap, Cpr, Pih1D1, Hsp70Ba, GstD1, CG10286, Src64B, MICU3,
CG3740, CG43163, Lasp, ato, CG7386, asRNA:CR44370, Dscam4, tey, Treh, TppII, cm, lncRNA:CR43995, Amun, Pur-alpha, Cul5, Xbp1, lncRNA:CR45054, lncRNA:CR43258, CtBP, bi, wrd, Hip1, lncRNA:CR45455, CG13004, snoRNA:Me28S-A1322,
CG34164, snRNA:U1:95Ca, FBgn0285962, CG6966, ci, CG7099, CG6424, Liprin-alpha, mRpL4, CG10353, InR, drongo, CG4766, Nmnat, twin, Hil, CG15611, alpha-Man-IIb, snoRNA:Psi28S-2648, gol, Ser, XNP, CG4596, Tlk, dup,
Nubp2, Usp15-31, Kap3, peb, CG8026, Phs, Nup93-1, CG13101, lncRNA:CR45217, asRNA:CR43257, CG5445, pbl, Lsm12a, yrt, CG45085, Ccdc114, Cyt-c-p, lncRNA:CR44620, CG34195, tnc, Dysb, l(1)10Bb, Mpcp2, mRpS17, CG17271,
CG2246, Cdc37, Sirup, Pgk, CG8112, Pgant1, asRNA:CR44224, GATAe, toc, CG15083, CDK2AP1, CG31688, MYPT-75D, Vrp1, Obp56i, AGO1, aux, CG13630, Fhos, Fdh, eIF4EHP, CG11438, EndoGI, CG33229, lncRNA:CR44589,
croc, eIF3b, CG12316, CG15152, CG11127, CG3817, TAF1C-like, CG5577, Hers, CR45315, lncRNA:CR33938, Osi24, CG5916, CG17221, snama, Pde8, snoRNA:Or-CD11a, Dph1, lncRNA:CR44091, mdy, mRpL33, mio, RpS15, Tusp, CG6984,
Rpt5, tRNA:Pro-AGG-1-4, CG4408, RNF220, RpL26, l(2)gd1, CG42363, CG42381, CG33225, lncRNA:CR44851, Gs1, CG8010, Herc4, spirit, CG4686, Gpat4, CG6106, ras, Ndf, pyx, CG3868, tRNA:Leu-TAA-4-1, asRNA:CR44031, raskol, rgn,
Kat60, Lam, Trf2, CG2909, RpL39, CG3434, snoRNA:Me28S-U3344a, CG13806, Alh, CG1648, Mpc1, Glut4EF, CG12698, CG11050, Cchl, Tsp2A, MtnA, Oatp74D, Cirl, Dlc90F, Gli, Pdk1, CG15404, CG33120, Csp,
CG8360, AGBE, CG12206, snoRNA:Me28S-A1666a, dmt, Notum, FBgn0259705, svp, CG7627, Pi3K92E, ImpE1, Kmn2, lncRNA:CR44203, sesB, cyst, MED31, E(spl)mbeta-HLH, Tango2, CG13933, DUBAI, Gdi, ZnT41F, CG1271, lncRNA:CR45910, FucTB,
RpS28b, Tsp26A, GrlHz, LanB2, Ziz, CG5846, CG16986, Septin4, Zip48C, nrv2, oaf, CG42362, Prps, Glut1, CG42637, asRNA:CR44429, Fbxl7, qkr54B, sra, asRNA:CR43426, jagn, Mcr, spen, lncRNA:CR45593, dar1,
bic, CG10747, CG6700, Ing5, Targ3, CG3257, CG15771, RpS2, Galphai, CG1640, CkIalpha, CG10600, CG7379, Pfrx, CG6333, CG3880, CG18135, Vsx2, bves, CG15465, CG45092, CG14483, lncRNA:CR43648, asRNA:CR45134, Cyp12a4,
Fatp1, FBgn0022772, snoRNA:Or-aca2, MED8, CG4887, Moe, lncRNA:CR32111, Eip74EF, mir-4957, CG6191, lncRNA:CR45638, CG43051, CG42360, BORCS6, Evi5, CG12769, Tpst, sba, fng, Ykt6, CG2930, vari, pds5, CG13907, Asciz,
Ubx, CG8500, lncRNA:CR45018, Calx, RpS14b, CG10077, serp, SAK, CG7737, sima, CG2875, CG3337, pk, wda, INPP5E, Spn27A, SsRbeta, CG5674, IP3K2, Tip60, CG42693, CG8051, retn, BtbVII, WASp,
mthl5, snoRNA:Me28S-A774a, Myo31DF, Ccdc85, lncRNA:CR45609, asRNA:CR44512, fliI, Trx2, CG31211, alph, mRpL47, CG1572, egr, Naa30A, Pp1-87B, lncRNA:CR44096, Smg5, asRNA:CR45143, Atg7, lncRNA:CR46204, Bub1, RecQ5, C1GalTA, psidin, CG17249,
eIF4A, lncRNA:CR30055, vnd, sca, Fam92, Chchd2, Eip78C, CG9920, AhcyL2, Kif3C, fy, sgll, fd96Cb, upd1, PTPMT1, asRNA:CR44894, cerv, bun, CtsL1, RpL14, MED30, CG4839, obst-B, asRNA:CR45270, CG13096,
LamC, SPoCk, HmgZ, snoRNA:Me18S-A425, Sec15, Adk2, pre-mod(mdg4)-N, tara, CG1635, Rpp14a, Ppn, ktub, CG3955, CG30345, CG16903, CNT2, RpS4, awd, Keap1, CG30403, CG4586, Ank2, Tudor-SN, Baldspot, CG11857,
snoRNA:Me28S-A774b, Mad1, Tsp42Ej, Pink1, THADA, snoRNA:Me28S-G980, CG1850, CG34033, Rme-8, CG6005, CG12065, Mtpbeta, Orp8, AnxB10, lbl, Sesn, Indy, Orct2, Nepl19, Bap170, eEF5, eIF1, ttk, Hsp27, lncRNA:CR44587,
CG5853, IP3K1, lncRNA:CR44489, CG1142, pic, CG18596, lmgA, CG10376, galectin, Sec13, lncRNA:CR43969, RpL23, Atpalpha, Myc, Naxe, PGRP-LC, mthl1, PolZ2, mir-8, CG5455, CG9932, snoRNA:Psi28S-2444, CG6891, CG43192, snoRNA:Me28S-A2113,
CG1354, snoRNA:185, PIG-K, elm, fz, Swim, CG13566, eIF4H1, CG14223, CG10510, Uba2, Ten-a, CG34347, mir-9374, FBgn0086080, Irbp18, CG7142, Atg5, hzg, CG11638, CG34384, mRpL43, Hsp67Ba, mir-375, lncRNA:CR44573,
Dmtn, RpL34b, CG18480, path, CG33939, exu, asRNA:CR11538, tRNA:Pro-TGG-1-5, bib, ctrip, LpR1, lncRNA:CR43130, Uhg8, en, E(spl)mdelta-HLH, FBgn0284250, CG31510, Ac78C, CG32243, CG42232, Duox, Best2, CG8152, FER, CG8490,
CG9503, CG16799, CG31855, sano, az2, Syx13, Ppa, CG8036, CG9586, lncRNA:CR45939, CG14830, snsl, FBgn0003888, hebe, tRNA:Ala-TGC-1-1, CG11247, Wnt4, Mrp4, CG42676, lncRNA:CR44717, CG2182, ERR, Jheh1, TrxT, CG5500,
CG7227, lncRNA:CR43654, CG4860, emc, vn, vir-1, lncRNA:CR43973, Usp2, CG9166, Nt5c, CG12099, CG12964, Fmo-2, CG13220, mir-314, CG3009, CG4975, KP78a, Aldh-III, scat, drl, H, Jheh3, FBgn0259234, Mkp3,
rdog, Sox15, wor, CG14767, sens-2, CG17110, mir-305, Awh, Pgant2, lbk, Pkc98E, Drgx, pyd, ND-MWFE, dbr, CG31522, CG31145, rgr, Ilp8, CG11498, nero, FBgn0261014, Ttd14, RpL37-1, ds,
Dad, PGRP-LA, loj, seq, CG1907, kkv, Neurl4, Elp6, Tapdelta, lncRNA:CR43940, RhoU, lncRNA:CR13130, sdk, sotv, Hdc, amon, su(w[a]), lncRNA:CR42657, lncRNA:CR45197, asRNA:CR45889, snoRNA:Me28S-G3253, Spn77Ba, Cipc, fru, sqh,
CG12814, aay, NijA, CG42327, CG33170, lncRNA:CR44945, CG15098, sug, kni, viaf, CalpB, CG43102, CG17294, CG13919, CG2747, Cht2, FAM21, tok, lncRNA:CR44547, tsl, nerfin-2, X11Lbeta, lncRNA:iab8, nvy, CG15097,
lin-52, rg, CG15312, alien, CG3349, CG34140, CG7255, cad, par-1, CG10731, CG15117, CG1737, Rrp6, CG33284, CG3008, GEFmeso, Kcmf1, CG10337, Nin, Tina-1, Wdr92, rdgB, poe, qsm, ATPsynbeta,
Np, CG1299, srl, in, Sfp26Ad, CASK, CG3308, lncRNA:CR46098, dlg1, Atf3, CG1812, CG13784, Polr2F, Rpn5, Sox21a, ths, CG13185, CG10512, PIG-B, Tango5, CG5339, CG42258, FBgn0266421, aru, lncRNA:Hsromega,
faf, Tango6, RpS17, Icmt, P5cr, Cad86C, htk, rib, CG6908, CG6707, tRNA:Gly-GCC-1-13, tio, mir-954, snoRNA:Psi28S-3342, ATP6AP2, Zcchc7, Hel25E, CG14971, CG14292, CG32590, Sms, CG6356, CG3777, larp, nebu,
Idgf3, TRAM, CG14757, Bx42, CG18809, asRNA:CR44962, CG43954, senju, anox, lncRNA:CR43493, FBgn0261353, arm, Fmr1, RpL18, spn-A, Acat1, FBgn0036998, CG32547, CG18549, FBgn0028993, EMRE, CG14053, CG11825, Mettl3, sm,
tou, CG3386, sni, rudhira, ewg, Top2, CG14450, tRNA:Cys-GCA-1-3, lncRNA:CR46075, CG34133, RpL27, Vsx1, CG13392, MCTS1, Hsc70-5, CG42516, Btk, CG11275, CG11791, sktl, CG43074, FBgn0267912, Arl1, ems, CG8547,
Targ1, asRNA:CR44996, ATPCL, Gint3, Rtca, Rsod, Mlc-c, Ppat-Dpck, mtd, CG8441, Mic26-27, CG3253, NC2alpha, ced-6, Karl, Snx27, CG13868, CG14710, CG17625, Sgf11, CG32407, CG10365, Ptp99A, chico, a,
fus, Pura, Ac13E, Dbct, CG14777, corn, gem, CG33514, Gp150, asRNA:CR44427, FBgn0025683, rtv, ND-MNLL, lig, tfc, aus, CG11456, CG13018, Pino, tRNA:Ser-AGA-2-4, Oda, Akt, CG11601, CG14408, nxf4,
stmA, CG31176, lncRNA:CR44709, Usp12-46, CG5001, Sdb, CG6329, CG3842, CG33792, CG30183, CG7381, FBgn0265988, mlt, Daxx, CG12818, lncRNA:CR46056, CRAT, inc, shd, GstT4, slbo, CG14285
